GO term: trehalose metabolic process
Species: Xenopus laevis
Database: Gene Ontology annotations
Description: The chemical reactions and pathways involving trehalose, a disaccharide that consists of two molecules of glucose and is isomeric with sucrose.
Identifier: GO:0005991
Synonyms: mycose metabolic process; mycose metabolism; mykose metabolic process; mykose metabolism; trehalose metabolism
Parent terms: is a disaccharide metabolic process
Aspect: biological process
Evidence codes: IEA electronic annotation

Genes annotated directly (1):
- treh.L (trehalase L homeolog): acts upstream of or within, IEA
